Gene set: EP300 ES-Bruce4 mm9
Species: Mus musculus
Database: Enrichr library ENCODE TF ChIP-seq 2015
Set type: target genes near binding peaks of a transcription factor in ChIP experiments
Resource: http://genome.ucsc.edu/ENCODE/downloads.html

Genes (2000):
Dnm1l, Eogt, Cdyl2, 4930556M19Rik, Polr3e, Seh1l, Lipt2, Shroom4, Abcb7, Prcp, Ndrg2, Vps28, Dctn5, Wwtr1, Eif1ad, Slc25a15, Zfp335, Osbpl3, Sumf2, Rbm44, Phax, Dsn1, Pml, Mblac2, Sdhaf4,
G6pc3, Cep350, Fgd4, Sez6, Slco4c1, Edn1, Vmac, Champ1, Katnbl1, Rrm2, Cd80, Igf2r, Mdm4, Fndc3c1, Prdx1, Gpx1, H4c9, H3c6, Osbpl1a, Odc1, Plaa, Cstb, Naf1, Psd4, Rapgef1,
Cldn3, Nfya, Copb1, Lsr, Aqp3, Rubcn, Zfp473, Rab10os, Rnf44, Zc3h11a, Adam10, Gm12669, Rb1cc1, Ift74, Ucp2, Pdlim3, Slc38a2, Esf1, Serf2, Dgkb, Lrwd1, Kbtbd3, Stag1, Cmklr2, Kctd9,
Kdm1a, Atf1, Unc5b, Zfp639, Psmb5, Ubc, 4930429F24Rik, Sfmbt2, Oxnad1, Cpt2, Sdad1, Sulf1, Incenp, Ndufab1, Prc1, Lad1, Gm128, AI413582, Vta1, Prickle2, Ccdc85a, Tfrc, Zfp397, Epha2, H2bc22,
Dnajc5, Mageb16, Hspd1, Myadml2, Lasp1, Mknk1, Casz1, Capn1, Gpc6, Slco5a1, Mcur1, Prr14l, Ildr1, Gm20605, Rbm34, Casp3, Man2a2, Snrpc, Slc44a3, Zfp617, Mcl1, Epc2, Ywhae, Rictor, Baz2a,
Rab21, Tmem33, Ttll9, AU018091, Isca1, Gja1, Pcif1, Asns, Depdc7, Nvl, Rab3ip, Coq2, Glrx3, Smndc1, 2810454H06Rik, Lefty2, Armcx4, Rrm1, Rnf126, Agfg1, Nprl3, Arhgef26, 2310022A10Rik, Mrpl44, Kpnb1,
Bmp4, Cln8, Six4, Got2, Dhx40, Pigc, Vgf, Olfml3, Ambra1, Apela, Cpt1b, Pank3, Gins3, Clptm1, Rbbp8nl, Dhx16, Zfp365, Gm14164, Mbtps2, Trib3, 1810009A15Rik, Nup43, Clcn6, Psmd12, Tob2,
Rgcc, Tor1aip2, Zfp521, Mir181c, Cc2d1b, Plscr1, Zbtb24, Klf11, Tmem168, Adam19, Sars1, Ss18, Fmr1, Srm, Arid3a, Specc1, Slc37a3, Sorbs1, Cyba, Cops7b, Taok1, Usp3, Nes, Kif20a, Atp6v0d1,
H4c6, Smad5, Cdkl3, Gnb1, Polr1has, Ca3, Abhd11os, Platr26, Gca, Aip, Dhx33, Cdhr1, Pex11g, Dpys, Ldlr, Slc35e2, Kdm5b, Ppat, 2610005L07Rik, Epb41l4aos, Dlg5, Iars1, Cpsf1, Mtif2, Ccnt2,
H2bc14, Prpf6, Rpl10, Gm16998, Dtwd2, Ext1, Pten, Carhsp1, Ndufa7, Slc35g1, Ep300, Trim13, Ttyh2, Tpk1, Ddx3x, Eif4b, Rabggtb, Tab2, Pip4p2, Gtpbp4, Slc13a2, Ophn1, Tmem68, H2ac19, Tppp3,
Gm10549, Snx18, Mob4, R3hcc1l, Zfp119b, Adipor2, Stc2, Dusp1, Abhd10, D230030E09Rik, Mtg2, Mrpl33, 4933412E12Rik, Atf6, Phactr4, Gm12522, Plekhh1, Hes1, Eif4g1, Pex3, Hspbap1, Cfap20dc, H2az2, Rlim, Kank1,
Kdm6a, Mybl2, Dolk, Rabggta, Ramacl, Cenpe, Fibp, Dysf, Nek9, Zmynd12, Gpcpd1, Csrnp3, Tmem158, Lpin1, Ankhd1, Timm8a1, Ralgapa1, Sgce, Fdps, Atad1, Mfsd8, Fastkd2, Uchl1, Gdpgp1, Pir,
Alyref2, Cnnm1, Psma8, Snx5, Dnajb12, Tnk2os, Chordc1, Cln6, Mad1l1, Lyrm9, Mtf2, 2210408F21Rik, Chmp7, Tmem94, Braf, Pcna, Myh9, Ptprk, Cyfip1, Arhgef19, Epb41l2, Banf1, Akt2, Xylb, Ipmk,
Mybph, Flna, Nuf2, Ppp1r11, Aldh7a1, Rpl34-ps1, Selenop, Mrpl3, 2810433D01Rik, Efna4, Snhg6, Scaf1, Picalm, Fbxo44, Letmd1, Tbcd, Lrriq3, Vwc2l, Hars2, Gpx2, Cap1, Prss8, Jak3, Zic3, Wdr45, Syp,
Kctd4, Secisbp2l, Vangl2, Rps23rg1, Pla2g6, Leprot, 2310057M21Rik, Strip1, H4c3, Rnu11, Txndc16, Fmc1, Hps5, Ier3, Rpl37a, Zkscan5, Hipk4, Anxa6, H2ax, E130008D07Rik, Adi1, Ftl1, Raf1, Cachd1, Cnot10,
Socs3, Tbc1d15, Szrd1, Ints4, Zfpl1, H4c8, Cmbl, Eif3m, Mea1, Anxa2, Pum2, Pfas, AW549877, Laptm4b, Zfp459, Tle3, Tbce, Ropn1l, Txnl1, Spin4, Zfp865, Mrpl16, Smurf1, 8430429K09Rik, Nol11,
Eif1ax, Ap1g1, Tmem131l, Ddx39b, Atp5mc2, Tst, Arhgap28, Inpp4a, Eif1a, Eif6, Ccar1, Nup205, Lamtor1, Susd6, Azin1, Hspe1, Ldha, Slc10a3, C030016D13Rik, Dym, N4bp2, Ube4b, 9530051G07Rik, 1700016L04Rik, 1700102P08Rik,
Vasp, Ptgr2, Pfdn5, Slc25a20, Csrnp1, Cebpa, Mipol1, Zfp398, 1700028I16Rik, Mettl2, Erbb2, Smim13, Cacybp, Dyrk1b, Fkbp3, Cldn34c1, Slc17a6, Zfat, Gnl3, Snx12, Psmb6, Uba3, Hsp90aa1, Anxa11, Ctf1,
2900097C17RIK, Fyttd1, Rest, 5430440P10Rik, Tmem79, Matr3, Nsun3, Adam23, Ptbp3, Themis, Vcan, Scarb2, Lman1, Hat1, Uck2, Bltp3b, Aaas, Ddx20, Dpysl3, Mbd2, Ccnf, Ccng1, 2900060B14Rik, Gramd2b, Apoo,
Rps20, Atg10, Immp2l, BC026585, Rnf38, Agps, Cdk15, Apbb2, Nrf1, Pafah1b1, Rsrp1, Vps72, Zfp41, Rps23, Snhg7, Ctdsp1, 4833428L15Rik, Spta1, Sephs2, Vps41, Ttc33, Cabcoco1, Cyria, Taf1c, Fgf4,
Slc4a7, Rpf1, Ofd1, Gpn3, B230217O12Rik, Zfp623, Aff4, AI463170, 2310001K24Rik, Cdnf, Sec24b, Cdc42ep5, Prelid2, Ube2z, Uspl1, Fbxo38, Usb1, Afg1l, 1810019D21Rik, Kis2, Neurl4, Thra, Tmem220, Ctsc, Nsfl1c,
Serpinb9, Tomm20, Gstp2, Zfp647, Ogt, Gpbp1, Scpep1, Prss48, Zfp948, Eml2, Fut1, 2700049A03Rik, Ctsd, Ldlrad3, Atp7a, Pik3r1, Kansl3, Plpp2, Hnrnpa2b1, N4bp1, Acp2, Polk, Spink10, Rhoc, Sos1,
Adgra3, Prxl2c, Rab14, Gm2848, Rara, Atxn2, A830052D11Rik, Rpl37, Hmbs, Naprt, Psrc1, Creb3, Ubb, Arnt, Miga1, Hmgxb4, Zfp61, Xpo1, Gm12191, Oplah, Dusp18, Ppp1ca, Kbtbd7, Zfp296, Idh3g,
Tmem209, Sub1, Syt14, Rpl22, Ddhd2, Fbln1, Ipo8, Uri1, Etohd2, E230016K23Rik, Trim28, Zer1, Ncbp3, Lrch4, Lrrn4, Poc5, Cbfb, Mei4, Pdk3, Coil, Mir124a-1, Abhd13, Pxk, Acp7, Ythdf2, Eny2,
Gde1, Rin1, Eif3e, Tln1, Mmgt1, Ccdc160, Med4, Snx15, Ssr4, Ppp2r3a, 1700042O10Rik, Arid2, Dnajc13, Chrnd, Adprs, Chfr, F2rl1, 1700113A16Rik, Mrtfb, Ctsl, Hps1, Rcc1l, Eif4ebp2, Smo, Smox, Psmd7,
Dmap1, Ubxn8, Tbcel, Slc43a1, Spata1, Vill, Urgcp, Wwp2, Fancl, Shoc2, Fus, Elavl2, Xrcc5, Fam110c, Pafah1b2, E2f3, Josd1, Celrr, Stk32c, Slc2a1, Pcsk5, Gfm2, Rbmxl2, Afdn, Srebf2,
Morc3, Bard1, Mmp11, Eras, Tead4, Nob1, 2810429I04Rik, Ccnl1, S1pr3, Man1a, Slc48a1, Tm4sf5, Hsd17b14, Rpl7l1, Abca1, H1f3, Mga, Zfp655, Pde9a, Foxh1, Tcea1, Ilk, Tnpo1, Ubxn1, Ubtd2,
Vwa3a, Hmgcr, Pdp2, Zfp292, D130017N08Rik, Tram1, Tbc1d2, Fam81a, D430020J02Rik, Rnf224, Zfp428, Git2, Top3b, Ndufaf5, 1700026F02Rik, Zscan26, Eif4e2, Phgdh, Zfp710, Arhgef5, Ikzf5, Ssmem1, Ice2, Uba2, 1700007L15Rik,
Gpr19, Phf20, Bhlhe41, Tnfrsf1a, Odad4, C2cd5, Mcf2l, Dlg1, Wsb1, Dhdh, Mthfd1, Mef2a, Dnajb1, Mageh1, Nop58, Pold3, Itm2b, Limk2, St13, H2ac12, Lama1, Ang2, Mageb3, Calm3, Klhdc3,
Cd55, Hspb1, Rmp24, C920021L13Rik, Fnbp4, Sdhb, Traf6, Rpusd2, Polr3b, Nabp1, Adamtsl1, Serpinb1c, Rfc1, Usp10, Msmo1, Rev3l, Dtd1, Mdh2, Epcam, Zfp706, Atp6v1d, Myo10, Slc35g2, Rps28, Aspscr1,
Fxr1, Xrn2, Psmd11, Setd6, Nr0b1, Pbk, Hilpda, H2ac13, Ap4e1, Prorp, Vps11, Msrb2, Hltf, Ro60, Bivm, Pik3c3, Cntrl, Tmem177, Kdr, Rnf7, Mapk13, Ulk2, Atad2b, Hnrnpk, Mrps18b,
Anxa3, Cd37, Snap47, Helb, Slc9a7, Nup153, Cacul1, Emb, Cxxc1, A430093F15Rik, Setx, Rpl22l1, Ppard, Nsg2, B330016D10Rik, Marchf7, Pip5k1c, Gsta4, Mov10, Hsd17b10, Palm3, Lgals3, Magt1, Dtwd1, Tab3,
Ect2, Trim36, H4c14, Parn, Ocrl, Tmem167b, Hic2, Nacc1, Ppm1h, Mnd1, Pnp2, Iqgap2, Paqr3, Tex30, Vamp8, Scg5, Cenpm, Bax, Ppp1cb, Bclaf3, Cemip2, 2310015A10Rik, Dph3, Nras, Glt1d1,
Gm5091, 4930578M01Rik, Zfp704, Sfn, Gtpbp10, 4921536K21Rik, Plekhg3, Cyb5r2, Dnaaf5, C1qbp, Homer3, Lrch1, Tead1, Gpi1, Ube2a, Inava, Med18, Gtf2a2, Rps19bp1, Chd1, Ift46, Prelid3a, Lama5, TAZ, Nfyb,
H3c8, Basp1, Mt4, E130006D01Rik, Slc39a7, Grb7, Hpgd, Hspb8, Chmp4c, Snora2b, Flywch1, Gng2, Fgfr1, Atf2, Ypel3, Tet2, Ppp6r2, Slc12a7, Agk, Soat1, Gm5148, Rbm17, Ptbp2, Cxcl16, Polr3gl,
Csrp1, Vps18, Pafah1b3, Kbtbd2, H1f1, Frmd6, Hacd2, Eif2b5, D5Ertd579e, Lamp2, A4galt, Cdx1, Gad2, Tmtc1, Set, Usp1, AA987161, Styx, Abi2, Pdgfa, Zfp182, Mt1, Dppa2, Ptpa, Pagr1a,
Hvcn1, Polg2, Cdc16, Nabp2, Fgfbp1, Mcm10, Upk3bl, Gne, Trim37, En2, Cmc1, Mab21l3, Ldhb, Mrpl14, Atxn3, Ddr1, Csrp2, Gclc, Irgm1, Rtn3, Foxn4, Nopchap1, 9030404E10Rik, Ppp2r2b, Hebp2,
Hspb9, 4933439C10Rik, Gemin2, Marcksl1, Vars1, Obsl1, Pip4k2c, D030047H15Rik, Jmjd4, Atxn1l, Ap3s1, Itpr3, Dmtf1, Prrg4, Foxp4, Rsad1, Nup54, Cdh3, Mycbp2, Klk10, BC023829, Trim34a, Hint3, Ecd, Map4k4,
Med12, Pot1a, Malsu1, Swt1, Prx, Zfp652os, Rxrb, Yars2, Eef2k, Zyg11b, Daxx, Gss, Cox7a1, E030011O05Rik, Porcn, Zfp185, Gstp1, Aggf1, Platr10, Tph2, Psmc6, Myl3, Eif4a2, Phf14, Cul7,
Itgbl1, Hapstr1, Chd4, Wasl, Ints6, Tlk2, Arl5b, Fam168a, Zfp280b, Nod2, Mall, Elp3, Slc26a5, Lrrc34, Relb, Fut9, Itgb7, Wfdc2, Dap, Ccnc, Lrrcc1, Mreg, Ccdc25, Rpl41, Msc,
Ttc5, St6gal1, Rnf144b, Serpina3i, Proser1, Rasal2, Hus1, Cdc14a, Tnpo2, Prkcg, Rpl23, Amacr, Syne1, Ccno, Btf3l4, Hexb, Insr, Pip5k1a, Pole2, Rnf216, Sema3b, Micu1, Atp1b2, Taf5l, Mmp25,
Rras, Hmgn5, Selenoh, Pmpcb, Abce1, 2900041M22Rik, Steap4, Bche, Anxa7, Ddb2, Pvt1, Cfap45, 3110045C21Rik, Pdha1, Amdhd2, Ptp4a1, Lrp2, Actb, Tecpr2, Eci2, Prkab1, Ep400, Pelp1, Hif1a, Arl11,
Necap1, Ap4b1, Cdkl5, Tbx3, Hexa, Polr2c, Cyp51, Siae, Dguok, Elmo3, Chst15, Etnk1, Acadsb, Mybl1, Gm16551, Fbxo6, Aqr, Sod1, Irx3, Ap1ar, Evx1os, Rin2, Stoml1, Trp53cor1, Akap10,
Sh3gl1, Gnai3, Rasgef1a, Sfpq, Zfp148, Cilp2, Abhd18, C2cd2l, Mepce, Arrdc2, Tdh, Slc25a40, Ryr2, Gjc1, Mgat4f, Dnajc8, Irf1, Slc35a1, Timm9, Kpna4, Manbal, Mir5136, Fam149b, Pierce1, Usp53,
Senp1, H4c12, Dusp6, Trh, Optn, Mrps10, 2610035D17Rik, Hlf, Gadd45a, Dcph1, Mesd, Aplp1, Serinc1, Zfand5, Thap6, Hars1, Gspt2, Tars2, Ndufa12, Map2k2, Tgs1, Ythdf3, Fdx2, Ppp1r8, Atp6v1g1,
Stard6, Nt5dc1, Fpgt, Dhx8, Fbxo34, Parp16, Snhg3, Mgrn1, Thumpd2, Erlin1, Jak2, Wiz, Nherf1, Anapc10, Prnp, Tubb2a, Tmem161b, Kdm2a, Impdh2, Ptpn9, Cadm1, Naa50, Raph1, Mir330, Tob1,
Ddb1, Mff, 9530059O14Rik, Adamts1, Zfp37, Smc4, Wnk1, Mbnl3, Pld3, Myh7b, Nsa2, Asb1, Tpd52, Ints5, Tab1, Med21, Mkx, Atg5, Cpsf6, Smarce1, Ctcf, Metap1, Bvht, Olig2, Khnyn,
Dsg2, Nme1, Rmnd1, 4831440E17Rik, A330069E16Rik, Wtip, D930032P07Rik, Nbdy, C130021I20Rik, Pdss1, Spp1, Tmem63b, Mlf1, Lap3, Uggt1, Camsap3, Mafg, Trpm4, Ank2, Slc25a14, Myrf, Mtss2, Mfge8, Ccdc15, Washc1,
Lima1, Wars2, Strap, Junb, Ggact, Nrep, Kynu, Camkmt, Cip2a, Parp1, Itgb1, Tsc1, Zfp598, Zscan12, Mfap1a, Tmem106a, Mob1b, Dvl2, Smcr8, Cgn, Srsf7, Mir181d, Gimap9, 4933406C10Rik, Dclre1b,
Macroh2a1, Spa17, Gzf1, Arf6, Grn, Lrrc2, Rsbn1, Atp6v1b2, Mcoln1, Enah, Taf1d, Ccn2, Srms, Ube3c, Sh2d4b, Bcat2, Gtf2ird1, Dnttip2, Smad6, Cdca5, 4933413J09Rik, AI467606, Armcx1, Ldaf1, Fem1c,
A230056J06Rik, Eps15, Prr13, Cdan1, Kiz, Taf15, Ackr3, Prkab2, H4c4, Nupr1, Tnfrsf1b, Chek1, Capn2, Gpatch11, Zfp27, Nkiras2, Stn1, Cdkn1a, Fundc2, Lrba, Abca14, Nfib, Rasd1, Pld2, Mettl3,
Btbd8, 5730408K05Rik, Atg12, Palb2, P4ha1, Fancd2os, Hax1, Thumpd1, Serpinb6c, Gmfb, Uchl5, Apoo-ps, Dot1l, Tmem128, Dut, Klhl22, 5730405O15Rik, Sirt6, Yars1, Plod2, Rabl6, Efs, Mrpl45, Natd1, Ubxn7,
Top1, Pttg1ip, Kat8, Slc1a5, Trim56, Naa38, Cebpzos, Snrpe, Rpl30, Cfap298, Sat1, Atp6v1h, Emc6, Kat6a, Tex264, Hccs, Rnf187, Iscu, A930018P22Rik, Dip2b, Ppm1m, Arl2, Melk, Igfbp2, Mif,
Cenpq, Mtmr3, Pex13, Arrdc1, Vrk3, Asah1, Ino80c, Tbc1d24, Zc3h14, Rpe, Sypl1, Clhc1, Cox5a, Mast1, Med6, Iqgap3, Drc8, Prkar2b, 1700125G22Rik, Il4i1b, Polr3a, Ccdc9, Scaf11, Ndrg1, Nnt,
2200002D01Rik, Il6st, Skap2, Kdm3b, Fank1, Serpina3h, H2ac6, Art5, Robo4, Fhl3, Spg11, Exosc4, Ankrd50, Lgals8, Pfn1, Rnf138, Rfesd, Atp5mc3, Rtel1, Mapk3, Dcun1d3, Ylpm1, Ddx59, Efcab10, Fbxo25,
Tctn1, Chic1, Hps6, Txndc17, Synj2, Lrp11, Mt2, Arfgef2, Bcar1, Dph5, Pmepa1, Pfdn1, Birc6, Coa4, Pbrm1, Atxn7l2, Rbmxl1, Maml1, Mrps33, Traf3ip2os1, Mrpl39, 4930545H06Rik, Taf1, Trp53inp1, Fzd10os,
Zfp664, Septin6, Rad54l2, 2310030G06Rik, Yipf5, Bbc3, Gmnn, Lrrtm3, Dhx35, Susd2, Arl14ep, Fxr2, Zfp1, Plekha3, Prdm1, B230219D22Rik, Idh1, Phlda3, H3c10, Ilkap, Bcat1, Enc1, Sema3e, Ggta1, Pakap,
A130010J15Rik, Fbxo7, Spry1, Morc2b, Asph, Tax1bp3, Magi3, Pak5, Stat1, Cnot6, Qrich1, Pla2g5, Timcc, Tal2, Jdp2, Zmym6, Zfp113, Msh5, Mob3a, Zc3hav1, Tbc1d13, Pmaip1, Pgap6, Bnip1, Gm3716,
Inppl1, Arl6ip5, Lsm11, Resf1, Taf8, Ube2l3, Ranbp6, Ndufs7, Fam3c, Ppp1r15b, Rnf149, Hgh1, Arl8b, Slc16a1, Cept1, Heatr5a, Snrnp27, Rhog, Serbp1, Liph, Smarcd1, Shroom3, B3gnt7, Usp40, Abcd4,
Garin5a, Tmed2, Cars1, Tsc22d4, Grb2, Txnl4b, B230119M05Rik, Knstrn, Mkrn2, Ubap2l, Scg2, Dennd6b, Sirt1, Rps8, Mrps18c, Ripk4, 1700052K11Rik, Peg10, Naa35, Acot9, 1110006O24Rik, Tdp2, Tmc6, Srf, Gng3,
Bcl2l1, Cfap44, Rab11fip2, Gm19710, Setdb1, Ints15, Tanc1, Tmem39b, Nup155, Tm9sf3, Tgif2, Cds1, Kif16b, Bend5, Sdc4, H4c16, Mmab, Pycard, Gucy1a2, Calm1, Hibadh, Smc6, Tceal9, Crebzf, Hoxc13,
BC021614, Irf6, Cxxc5, Mrnip, Nudcd1, Snrpd3, Ctsb, Rab39a, Stmn1, Zfp36l1, Snx27, Pitx1, Mrps23, Zfp839, 5031434O11Rik, Gabpb2, Ptk2b, Ccdc126, Abca8b, Zbtb40, Fzd5, Lcorl, Jun, Agtrap, Stmn2,
Mapk14, Gclm, Zranb2, Txlnb, Trappc9, Prrc1, Cdc50a, Amz2, Psme4, Exoc4, Cpt1c, Ciapin1, Pex6, Dstyk, Kctd5, Prpf3, Leng8, Zfp42, Gm2381, Strn3, Twf1, Dbn1, Trmt2a, Zbtb45, Gm13580,
Cpap, Irf2bpl, Dhrs7, Rac1, Huwe1, Prdx6, Nrm, AI661453, Tmub1, H4c11, Peli1, Ercc6l2, Arhgap36, Dynll1, Trim25, Prps1l3, Nup62, 9130008F23Rik, Vps8, Gm5464, Zbtb11, Gins1, Lrrc42, Slc29a2, Rnpc3,
Steep1, Zfc3h1, Rab35, Rad21, Msantd3, Urod, Dnajc16, Pradc1, Tcf4, Gas5, Pigv, Thoc2, Rbm25, Gtf2b, Atraid, Dnajb9, Dcaf10, Asap3, Jag1, Mtch2, Gli2, Myl6b, Podxl, Mir100hg, Micu2,
Ddit4l, Chrnb1, Pym1, FUT10, Pkp2, B3gnt5, Agfg2, Commd5, Rpl12, Dck, 2900009J06Rik, Lamb1, Mix23, Sgms1, Ttc12, Polh, Gripap1, Supt3, 4933405D12Rik, H1f4, Lnpk, Agpat4, Srrt, H2ac4, Tpd52l1,
Rpl27, Tmem132b, Snn, Pogz, Rnd3, Rbfa, Sigirr, Psap, Crb3, Tsfm, Pgghg, Kras, Hells, Mir128-2, Atrx, Wdr76, Ccnd3, Patj, Srxn1, Ankrd40, Slc25a13, Tex19.1, Tra2b, Mpp2, Snx11,
Pvr, Rasa1, Itpkc, Mnat1, G2e3, Sde2, Tcl1, Hnrnph3, Scnn1a, Tmem201, Smim5, Zswim6, Ogdhl, Mplkip, Mdn1, Exo5, Efna5, Dcaf5, Plpp1, Ing5, Pxn, Vps36, Cdk20, Nampt, Dram2,
Rplp1, Higd1a, 4930455B14Rik, BC017643, Foxj3, Irak1bp1, Hspa14, Phf1, Mt3, Gm9895, Ppwd1, Dhx32, Fam162a, Tuba1c, Slc16a9, Tcf12, Aacs, Cyb5r1, Zfp280d, 4931440P22Rik, Tmem134, Rps12, AW209491, Gaa, Sf3b1,
Rragc, Rragd, Tra2a, Rasgrp4, Gfm1, Klk1, Fis1, Nudt16, Phyh, Gata6, Fam169a, H2ac21, Lmcd1, Ubr1, Pon3, Echs1, Rmnd5b, Kmt2a, Hbegf, Edem1, Klhdc4, Tbc1d10b, Tmem143, Hs6st2, Thbd,
Anln, Aox1, Gm11346, Dyrk3, Rbbp8, Mpped2, Hmgb2, Gm14379, Gnb2, Snx3, Chmp1b2, Slc29a1, Pdik1l, Slc25a3, Ccdc148, Ndufa11, Ash2l, H2bc18, 4930405A21Rik, Hfm1, Plin2, Nfat5, Gas1, Clcc1, Lrrc61,
Lpp, Poli, Etfbkmt, Emd, Utf1, Aire, Spats1, Hprt1, H2bc11, Csde1, Drg2, Arl6ip1, Jakmip2, Aim2, Btg1, Cdkn1b, Tcn2, Plekha2, Pet117, Ints10, Cdk7, Tapbp, Haspin, Abi1, Nol3, Myc,
B4galt3, Slc7a2, Lamp1, Irf9, Cltc, Hif1an, Pnrc1, Cimip5, Nek1, Rpph1, Fcho2, Rhobtb3, 2610524H06Rik, Ncam1, Acot13, Nfkbia, Jam2, Tmem184b, Zfa-ps, Rbmx, Zrsr2, Pgam1, Atp10d, Eif4enif1, Zbp1,
Mmut, Mbd5, Izumo2, Rtn4, Chst8, Ccdc88a, Foxo4, Helq, Bcl2l2, Gjb3, Pgrmc1, Ssrp1, Mphosph8, Ccdc158, Clns1a, 4930503L19Rik, Safb2, 1700017J07Rik, Alg13, Eif4a1, Ccn1, Scap, Map7d1, Acot1, Marchf8,
Add1, Trip6, Ccdc117, Prr15l, Uap1l1, Rmrp, Morrbid, C1galt1c1, Arrdc3, Lrrc51, Letm2, Mmp2, Gm3230, Klf2, Esrra, Cbx8, Cpne1, Slc15a1, Tuba1a, Hmox1, Dock7, Platr4, Kat14, Sik3, Srsf3,
Ccny, Eif5, 1700096K18Rik, Zfp512, Tubb5, Uqcrb, Cox17, Kat7, Trim24, Nup188, Zkscan6, Rps3a1, Rbm12, Extl3, 1810012K16Rik, Bap1, Bnip3, Nup35, Fam43a, Ctps2, Selenow, Wrn, Scp2, Tmem125, Ruvbl2,
Tle6, Amotl2, Scfd1, Nptn, Gstm7, Ndufc2, Emc4, Ptdss2, Tmem106c, Ankrd45, Lrguk, Cdk16, Gga2, Tfe3, Nfkbil1, Tmsb4x, Iqcb1, Srfbp1, Wwc2, Rnf185, Fitm2, Apoe, A930005H10Rik, Maml3, Plekhm3,
Rnf125, Tbc1d9, Cinp, Nqo2, Zfp438, Dusp16, Pdpn, Ptpn3, Pdlim5, Shld2, Svop, Nploc4, Ubr5, Cystm1, Glipr2, Mgarp, Kif21a, Rhbdd3, Hsd17b7, Topors, Xrn1, Kit, Acly, Hormad1, Snrpd1,
Slc17a5, H2-T5, Matn1, Mrs2, Bcl7b, Synpo2, Trpm7, Herc6, Polr1h, Plpp6, Srrm4os, Exosc3, Mgme1, Aasdhppt, Zc3hc1, H4c2, Anxa8, E130018N17Rik, Top3a, Coq9, Cdc42bpb, Ddx47, A930024E05Rik, Bod1l, Atp6v0a1,
Gnpda1, Ankrd12, Trappc2, Spopl, Mlh3, Pola1, Gpr20, Nedd4, Calm2, Ssbp1, Zfp748, Bhlhb9, Slc35f2, Ccdc68, Plk4, Ulk1, Ap1s1, Stk38, Tmed7, 9130230L23Rik, Xaf1
